Organism: Homo sapiens
Source: Enrichr library Rare Diseases AutoRIF ARCHS4 Predictions
Set type: genes associated with a disease
Resource: https://amp.pharm.mssm.edu/geneshot/

Genes (200):
INTS1, SSH3, SMARCD2, CLPTM1, AP1B1, ALDH3B2, CAMK2A, RNF187, DYNLL2, SPTAN1, WBP2, UPF1, TEF, SNCB, SCRIB, AP1S1, PCNX3, PRPF19, NCS1, PHYHIP, PLEKHM2, TNPO2, EPN3, AKT1, DNAJB2,
INPPL1, NCDN, SULF2, CIC, DNM1, NACC2, SV2B, SPTBN4, KRT18, RAB5B, NCOR2, CORO1B, EPB41L1, SH3GLB2, DNAJC5, BCAS3, JUP, SLC6A17, HCN2, HR, ARHGAP35, ESRP2, SGSM2, CLUH, SMG5,
ZC3H7B, SLC27A4, KRT8, KCNJ9, IDS, TMEM184B, RUSF1, YWHAG, CPLX1, AGAP3, PLXNB2, SLC25A23, KLC2, GNB2, NGEF, SACK1H, ABCA2, TBC1D9B, PRKAR1B, HS6ST1, TSPYL2, PACSIN1, ACAP3, TRIM37, DDR1,
ANAPC2, ARF3, PIEZO1, SPG7, GNAS, TOM1L2, DAB2IP, HOXC13, CMTM4, CHRM1, FAM163B, PDZD4, RANGAP1, CDH1, ATXN7L3, CHPF, GRINA, BCL9L, TBC1D9, NHSL3, CLTC, STX1A, RXRA, GDI1, ANKRD52,
LMTK3, SLC4A2, RASGRF1, CEP170B, ADORA1, FAIM2, PIP5K1C, MINK1, GAA, KCNJ4, KCNH3, ESR1, ATP1A1, SEPTIN5, NPTXR, PPP1R9B, PSD, PPP3R1, GRHL2, SBF1, ASPNAT, SCAF1, ITPK1, KCNC3, FBXL19,
ATP6AP1, AP2M1, KIF5A, RAB1B, ZER1, PI4KA, SYT7, TOLLIP, SPRYD3, PPP2R2C, PDXK, HID1, ENTPD6, DCTN1, PRKCZ, NACC1, SEC16A, KIAA0513, WFS1, HSPB1, APH1A, CENPB, FKBP4, CAMTA2, BCL2L2,
CPLX2, BCAR1, GIT1, NEURL4, EIF4G1, DLG4, KCTD2, THRA, HIP1R, IGSF8, TPPP, FBXL16, CYB561, U2AF2, STARD10, MAP3K10, ADGRB2, CDC42BPG, ATN1, MTSS2, TAOK2, PPFIA3, TMEM132A, PHF24, CALM3,
DVL3, MAPRE3, LGI3, ST14, FBXO41, CLTB, GTF3C1, RAP1GAP, SLC9A1, MAPK8IP1, SNPH, KIFC2, GAK, CELSR2, CDC42BPB, GIPC1, BLTP2, CAMSAP3, DGKZ, GRIN1, SLC17A7, PTPA, EEF1A2, LYNX1, NCOA3

Set: Barakat syndrome
